heat sensitivity: increased (part 3 of 10)
Saccharomyces cerevisiae S288C, Saccharomyces Genome Database phenotype annotations

Sensitivity to temperatures that are higher than optimal growth temperature.

Child terms with annotated genes: heat sensitivity: increased (hydrogen peroxide) (1); heat sensitivity: increased (2-deoxy-D-glucose) (1); heat sensitivity: increased (ricinoleic acid) (1); heat sensitivity: increased (glycerol) (1); heat sensitivity: increased ((1->6)-beta-D-glucan) (1); heat sensitivity: increased (glucitol) (1); heat sensitivity: increased (radicicol) (1)

Genes whose perturbation gives this phenotype, continued:
- KAR1: conditional, classical genetics, elevated temperature (37°C), first cycle arrest; cells arrest with a single large bud PMID:8070654
- MPP10: conditional, large-scale survey, elevated temperature (37°C), slow growth PMID:18439903
- ATP14 (F1F0 ATP synthase subunit h): null, homozygous diploid, systematic mutation set, elevated temperature (37°C) PMID:18780730
- MRP51: null, homozygous diploid, systematic mutation set, elevated temperature (37°C) PMID:18780730
- PDB1: null, homozygous diploid, systematic mutation set, elevated temperature (37°C) PMID:18780730
- GET2: null, classical genetics, elevated temperature (39°C) PMID:18724936; null, homozygous diploid, systematic mutation set, elevated temperature (37°C) PMID:18780730; null, systematic mutation set, elevated temperature (37°C) PMID:19638689; 1 more
- SKI8: null, homozygous diploid, systematic mutation set, elevated temperature (37°C) PMID:18780730
- SEN1: conditional, classical genetics, elevated temperature (37°C) PMID:3284787; conditional, classical genetics, semi-permissive temperature (33.5°C), heat sensitivity somewhat suppressed as double mutant with sen1-R1641E PMID:25116135; conditional, classical genetics, elevated temperature (37°C) PMID:25116135; 4 more
- YPT6: conditional, classical genetics, elevated temperature (39°C), growth defect partially rescued by 1 M sorbitol PMID:12401784; conditional, classical genetics, elevated temperature (35°C), growth defect partially rescued by 1 M sorbitol PMID:12401784; conditional, classical genetics, elevated temperature (37°C), growth defect partially rescued by 1 M sorbitol PMID:12401784; 5 more
- VPS74: null, systematic mutation set, elevated temperature (37°C) PMID:19638689; reduction of function, systematic mutation set, elevated temperature (39°C) PMID:34663920; reduction of function, systematic mutation set, elevated temperature (42°C) PMID:34663920; 1 more
- HSF1: conditional, classical genetics, elevated temperature (38°C) PMID:16806072; reduction of function, classical genetics, elevated temperature (37°C) PMID:23447536; conditional, classical genetics, elevated temperature (39°C), absence of growth at 39 deg C and reduced growth at 37 deg C PMID:36888656
- RCY1: null, homozygous diploid, systematic mutation set, elevated temperature (37°C) PMID:18780730
- FAS1: conditional, classical genetics, fatty acid free media | elevated temperature (37°C), suppressed by the addition of fatty acids, such as myristic acid PMID:1107031
- DPM1: conditional, classical genetics, elevated temperature (37°C) PMID:2146492; conditional, classical genetics, elevated temperature (37°C) PMID:17397129
- CSL4: conditional, large-scale survey, elevated temperature (37°C), slow growth PMID:18439903
- SNF12: null, homozygous diploid, systematic mutation set, elevated temperature (37°C) PMID:18780730
- DEG1: null, homozygous diploid, systematic mutation set, elevated temperature (37°C) PMID:18780730; null, systematic mutation set, elevated temperature (39°C), strong heat-sensitivity; absence of growth PMID:20398213
- CDC14: conditional, classical genetics, elevated temperature (36°C) PMID:2407608; conditional, classical genetics, elevated temperature (36°C) PMID:17248617; reduction of function, classical genetics, elevated temperature (39°C), sensitive to growth at high temperature PMID:36876065
- ARN1: null, systematic mutation set, elevated temperature (37°C) PMID:19638689; null, systematic mutation set, elevated temperature (39°C), weak heat-sensitivity; formation of smaller colonies than WT PMID:20398213
- BRO1: conditional, classical genetics, elevated temperature (37°C), growth defect suppressed by the addition of osmotic stabilizers, including 1M sorbitol, 25 mM CaCl2  PMID:8649366; null, classical genetics, elevated temperature (37°C), growth defect suppressed by the addition of osmotic stabilizers, including 1M sorbitol, 25 mM CaCl2  PMID:8649366; null, systematic mutation set, elevated temperature (37°C) PMID:19638689
- ATP4: null, homozygous diploid, systematic mutation set, elevated temperature (37°C) PMID:18780730
- TAN1: null, homozygous diploid, systematic mutation set, elevated temperature (37°C) PMID:18780730
- CDC5: conditional, classical genetics, elevated temperature (36°C) PMID:17248617
- YRA1: reduction of function, classical genetics, elevated temperature (37°C) PMID:15584090
- NOP16 (Nop16p): null, homozygous diploid, systematic mutation set, elevated temperature (37°C) PMID:18780730
- CAJ1: overexpression, classical genetics, elevated temperature (37°C), unable to form colonies at 37 deg C when expressed from the TEF1 but not ADH1 promoter; also toxic i PMID:32777224; overexpression, classical genetics, elevated temperature (37°C), unable to form colonies at 37 deg C when expressed from the TEF1 PMID:32777224
- TSA1: null, homozygous diploid, systematic mutation set, elevated temperature (37°C) PMID:18780730
- SFB3: null, heterozygous diploid, systematic mutation set, elevated temperature (37°C) PMID:18780730
- STP22: null, homozygous diploid, systematic mutation set, elevated temperature (37°C) PMID:18780730
- CHS3: conditional, classical genetics, elevated temperature (37°C), heat sensitivity is suppressed by 1 M sorbitol or 0.25 M KCl PMID:1532231; null, classical genetics, elevated temperature (39°C) PMID:15104597
- VPS75: null, homozygous diploid, systematic mutation set, elevated temperature (37°C) PMID:18780730; null, classical genetics, elevated temperature (38°C) PMID:19172749
- OAR1: null, homozygous diploid, systematic mutation set, elevated temperature (37°C) PMID:18780730
- MED2: null, systematic mutation set, elevated temperature (37°C) PMID:19638689
- MDM35: null, homozygous diploid, systematic mutation set, elevated temperature (37°C) PMID:18780730
- BRR6: conditional, classical genetics, elevated temperature (37°C), fails to grow at elevated temperature PMID:34549174
- APN1 (DNA-(apurinic or apyrimidinic site) lyase APN1): null, homozygous diploid, systematic mutation set, elevated temperature (37°C) PMID:18780730
- SDS22: reduction of function, classical genetics, elevated temperature (37°C) PMID:23275890
- LSP1: null, systematic mutation set, elevated temperature (37°C) PMID:19638689
- NSL1: conditional, classical genetics, elevated temperature (36°C) PMID:14565975
- SFT1: conditional, classical genetics, elevated temperature (37°C) PMID:7596416
- PRP4: conditional, classical genetics, elevated temperature (37°C) PMID:8202378; conditional, classical genetics, elevated temperature (36°C) PMID:5488085
- SKN7: overexpression, systematic mutation set, elevated temperature (39°C), exacerbates toxicity PMID:27693355
- URA6: conditional, classical genetics, elevated temperature (37°C) PMID:3025561
- PEX1: null, homozygous diploid, systematic mutation set, elevated temperature (37°C) PMID:18780730
- ERG28: null, homozygous diploid, systematic mutation set, elevated temperature (37°C) PMID:18780730; null, systematic mutation set, elevated temperature (39°C), medium heat-sensitivity PMID:20398213
- PRT1 (translation initiation factor eIF3 core subunit b): conditional, classical genetics, elevated temperature (37°C) PMID:10689193; conditional, classical genetics, elevated temperature (37°C) PMID:16581774
- CAB5: conditional, large-scale survey, elevated temperature (34°C), no growth PMID:18439903
- FKS1: conditional, classical genetics, elevated temperature (37°C), heat sensitivity, followed by cell lysis PMID:11574532; null, homozygous diploid, systematic mutation set, elevated temperature (37°C) PMID:18780730; conditional, classical genetics, elevated temperature (35.5°C) PMID:20124029
- PBR1: conditional, large-scale survey, elevated temperature (37°C), no growth; slow growth at other temperatures PMID:18439903; conditional, classical genetics, elevated temperature (37°C), strong heat sensitivity at elevated temperature; rescued by 1M sorbitol PMID:42441850; conditional, classical genetics, elevated temperature (37°C), increased heat sensitivity at elevated temperature; rescued by 1M sorbitol PMID:42441850
- NAT1: null, classical genetics, elevated temperature PMID:10454593; null, classical genetics, elevated temperature (38°C) PMID:14517307; null, homozygous diploid, systematic mutation set, elevated temperature (37°C) PMID:18780730
- ERV1: conditional, classical genetics, glucose carbon source (YPD) | elevated temperature (37°C) PMID:16181637; conditional, large-scale survey, elevated temperature (37°C), no growth PMID:18439903; conditional, classical genetics, restrictive temperature (37°C) PMID:17972915; 2 more
- MYO2: conditional, classical genetics, elevated temperature (36°C) PMID:2407608; reduction of function, classical genetics, elevated temperature (37°C) PMID:16437158; reduction of function, classical genetics, elevated temperature (37°C), growth defect most likely due to defect in movement of secretory vesicles PMID:16437158
- TDH3: null, homozygous diploid, systematic mutation set, elevated temperature (37°C) PMID:18780730
- RPC37: conditional, large-scale survey, elevated temperature (37°C), no growth PMID:18439903
- MAS1: conditional, classical genetics, elevated temperature (37°C) PMID:6235522; reduction of function, classical genetics, elevated temperature (37°C), no growth PMID:29576218
- MCM5: conditional, classical genetics, elevated temperature (37°C) PMID:6749598; conditional, heterozygous diploid, elevated temperature (37°C) PMID:2044962
- MET16: null, homozygous diploid, systematic mutation set, elevated temperature (37°C) PMID:18780730
- LAS1: conditional, classical genetics, elevated temperature (37°C) PMID:8582632; conditional, large-scale survey, elevated temperature (37°C), no growth PMID:18439903; conditional, classical genetics, elevated temperature (37°C) PMID:22083961
- MRPL22: null, homozygous diploid, systematic mutation set, elevated temperature (37°C) PMID:18780730
- ADA2: null, homozygous diploid, systematic mutation set, elevated temperature (37°C) PMID:18780730
- BUD23: null, homozygous diploid, systematic mutation set, elevated temperature (37°C) PMID:18780730
- TRS130: conditional, large-scale survey, elevated temperature (37°C), no growth PMID:18439903; conditional, classical genetics, elevated temperature (36°C) PMID:19416478
- SSP120: null, classical genetics, YPD | restrictive temperature (37°C) PMID:26650540
- ESP1: conditional, classical genetics, elevated temperature (34.5°C) PMID:3072479
- RNA1: conditional, classical genetics, elevated temperature (34°C), the presence of both mutations is required for the increase in heat sensitivity; single mutants are  PMID:2674676; conditional, classical genetics PMID:2674676; conditional, classical genetics, elevated temperature (36°C) PMID:5488085
- AMD1: null, homozygous diploid, systematic mutation set, elevated temperature (37°C) PMID:18780730; null, systematic mutation set, elevated temperature (39°C), strong heat-sensitivity; absence of growth PMID:20398213
- ACL1: null, homozygous diploid, systematic mutation set, elevated temperature (37°C) PMID:18780730
- ASC1: null, homozygous diploid, systematic mutation set, elevated temperature (37°C) PMID:18780730; null, systematic mutation set, elevated temperature (37°C) PMID:19638689; null, classical genetics, elevated temperature (37°C) PMID:19806183
- VMA1: null, homozygous diploid, systematic mutation set, elevated temperature (37°C) PMID:18780730
- VAN1: null, homozygous diploid, systematic mutation set, elevated temperature (37°C) PMID:18780730
- CWC23: null, classical genetics, elevated temperature (37°C) PMID:10029993
- HTA1: null, homozygous diploid, systematic mutation set, elevated temperature (37°C) PMID:18780730
- YCR050C: null, homozygous diploid, systematic mutation set, elevated temperature (37°C) PMID:18780730
- PER1 (Per1p): null, classical genetics, elevated temperature (37°C) PMID:17021251; reduction of function, classical genetics, elevated temperature (37°C) PMID:17021251; null, homozygous diploid, systematic mutation set, elevated temperature (37°C) PMID:18780730; 1 more
- MED6: conditional, classical genetics, elevated temperature (37°C) PMID:9234719; conditional, large-scale survey, elevated temperature (37°C), no growth PMID:18439903
- CLP1: conditional, large-scale survey, elevated temperature (37°C), no growth PMID:18439903
- CPR6: null, homozygous diploid, systematic mutation set, elevated temperature (37°C) PMID:18780730; null, systematic mutation set, elevated temperature (37°C) PMID:19638689
- VMA6: null, homozygous diploid, systematic mutation set, elevated temperature (37°C) PMID:18780730
- SNU23: conditional, classical genetics PMID:11673470; conditional, large-scale survey, elevated temperature (34°C), no growth PMID:18439903
- RCO1: null, homozygous diploid, systematic mutation set, elevated temperature (37°C) PMID:18780730
- YBL094C: null, systematic mutation set, elevated temperature (39°C), strong heat-sensitivity; absence of growth PMID:20398213
- YOL050C: null, systematic mutation set, elevated temperature (39°C), medium heat-sensitivity PMID:20398213
- TAF8: conditional, classical genetics, elevated temperature (37°C) PMID:12840001
- ERG12 (mevalonate kinase): null, classical genetics, elevated temperature (36°C) PMID:200835; conditional, large-scale survey, elevated temperature (37°C), slow growth PMID:18439903
- YNL171C: null, systematic mutation set, elevated temperature (39°C), strong heat-sensitivity; absence of growth PMID:20398213
- CDS1 (phosphatidate cytidylyltransferase): conditional, large-scale survey, elevated temperature (37°C), no growth PMID:18439903
- LYS20: null, systematic mutation set, elevated temperature (39°C), strong heat-sensitivity; absence of growth PMID:20398213
- ARP9: null, heterozygous diploid, systematic mutation set, elevated temperature (37°C) PMID:18780730
- UBP15: null, classical genetics, elevated temperature (37°C) PMID:11076031
- SWI3: null, homozygous diploid, systematic mutation set, elevated temperature (37°C) PMID:18780730; null, systematic mutation set, elevated temperature (37°C) PMID:19638689; null, classical genetics, elevated temperature (37°C) PMID:20190278; 1 more
- ARG82: null, classical genetics, elevated temperature (37°C) PMID:8043104; null, classical genetics, elevated temperature (37°C) PMID:10720331; null, homozygous diploid, systematic mutation set, elevated temperature (37°C) PMID:18780730; 2 more
- BIK1: null, homozygous diploid, systematic mutation set, elevated temperature (37°C) PMID:18780730
- EGD1: null, systematic mutation set, elevated temperature (39°C), weak heat-sensitivity; formation of smaller colonies than WT PMID:20398213
- SWA2: null, homozygous diploid, systematic mutation set, elevated temperature (37°C) PMID:18780730
- TAF2: conditional, classical genetics, elevated temperature (37°C) PMID:8774886
- YGL007C-A: null, homozygous diploid, systematic mutation set, elevated temperature (37°C) PMID:18780730
- MRPL23: null, homozygous diploid, systematic mutation set, elevated temperature (37°C) PMID:18780730
- SHE4: null, homozygous diploid, systematic mutation set, elevated temperature (37°C) PMID:18780730; null, systematic mutation set, elevated temperature (37°C) PMID:19638689; null, systematic mutation set, elevated temperature (39°C), strong heat-sensitivity; absence of growth PMID:20398213
- MDM1: conditional, classical genetics, elevated temperature (37°C), temperature-sensitive lethal PMID:1378448
- ELP4: null, homozygous diploid, systematic mutation set, elevated temperature (37°C) PMID:18780730; null, systematic mutation set, elevated temperature (37°C) PMID:19638689
- DBP7: null, homozygous diploid, systematic mutation set, elevated temperature (37°C) PMID:18780730
- DID4: conditional, classical genetics, elevated temperature (38°C) PMID:11029042; null, classical genetics, elevated temperature (37°C) PMID:18806212; null, systematic mutation set, elevated temperature (37°C) PMID:19638689
- ATG36 (Atg36p): null, systematic mutation set, elevated temperature (39°C), weak heat-sensitivity; formation of smaller colonies than WT PMID:20398213
- CDC50: null, homozygous diploid, systematic mutation set, elevated temperature (37°C) PMID:18780730
- DUG2: null, homozygous diploid, systematic mutation set, elevated temperature (37°C) PMID:18780730
- LAS21: null, classical genetics, elevated temperature (37°C), suppressed by the addition of 0.1 M MgSO4 PMID:10734606; conditional, classical genetics, elevated temperature (37°C), suppressed by the addition of 1M sorbitol, 1M NaCl2, and 1M KCl PMID:10333567; null, classical genetics, elevated temperature (37°C), suppressed by the addition of 1M sorbitol PMID:10333567; 3 more
- TIM50: conditional, competitive growth, elevated temperature (34°C), no growth PMID:18439903
- HPR1: null, classical genetics, elevated temperature (38°C) PMID:12395202; null, classical genetics, elevated temperature (37°C) PMID:17960421; null, homozygous diploid, systematic mutation set, elevated temperature (37°C) PMID:18780730
- UBP8: null, classical genetics, elevated temperature (37°C) PMID:11076031; null, systematic mutation set, elevated temperature (39°C), weak heat-sensitivity; formation of smaller colonies than WT PMID:20398213
- RPS28B: null, homozygous diploid, systematic mutation set, elevated temperature (37°C) PMID:18780730
- YOS9: null, systematic mutation set, elevated temperature (39°C), weak heat-sensitivity; formation of smaller colonies than WT PMID:20398213
- NEM1 (Nem1-Spo7 phosphatase catalytic subunit NEM1): null, homozygous diploid, systematic mutation set, elevated temperature (37°C) PMID:18780730
- RPT6: conditional, classical genetics, elevated temperature (37°C) PMID:8247132; conditional, classical genetics, elevated temperature (37°C) PMID:9398670; reduction of function, classical genetics, elevated temperature (37°C) PMID:9724628; 2 more
- RTG3: null, homozygous diploid, systematic mutation set, elevated temperature (37°C) PMID:18780730
- ULP2 (SUMO protease ULP2): null, classical genetics, elevated temperature (37°C) PMID:10713161
- CIM1: overexpression, systematic mutation set, elevated temperature (39°C), exacerbates toxicity PMID:27693355
- TOM22: conditional, large-scale survey, elevated temperature (34°C), no growth PMID:18439903
- YBL071C-B: null, homozygous diploid, systematic mutation set, elevated temperature (37°C) PMID:18780730
- FMC1: null, homozygous diploid, systematic mutation set, elevated temperature (37°C) PMID:18780730
- PDR18: null, classical genetics, elevated temperature (40°C), reduced growth rate in liquid at supra-optimal temperature with detectable loss of viability after 8 PMID:32985771
- EMC6: null, classical genetics, elevated temperature (37°C) PMID:32494008
- SEC3: conditional, classical genetics, elevated temperature (34°C) PMID:9247645; null, classical genetics, elevated temperature (34°C), growth decreased in rich (YPD) and minimal (SD) medium PMID:9247645; null, classical genetics, elevated temperature (37°C) PMID:12960429; 2 more
- RNA15: conditional, classical genetics, elevated temperature (37°C) PMID:19324962
- URM1: null, classical genetics, elevated temperature (37°C), severely impaired for growth; suppressed by osmotic stabilization with 1M sorbitol PMID:10713047
- ROM2: null, classical genetics, elevated temperature (37°C) PMID:9348527; null, homozygous diploid, systematic mutation set, elevated temperature (37°C) PMID:18780730
- MAL31: null, homozygous diploid, systematic mutation set, elevated temperature (37°C) PMID:18780730
- POL12: conditional, classical genetics, elevated temperature (37°C) PMID:8289832
- VMA2: reduction of function, systematic mutation set, elevated temperature (37°C) PMID:34663920
- BET3: conditional, large-scale survey, elevated temperature, no growth above 25 deg C PMID:18439903; conditional, classical genetics, elevated temperature (27°C) PMID:23049729
- TAF9: conditional, classical genetics, elevated temperature (37°C) PMID:10747053; conditional, classical genetics, elevated temperature (37°C) PMID:12840001
- SAP155: null, homozygous diploid, systematic mutation set, elevated temperature (37°C) PMID:18780730
- PAM16: conditional, classical genetics, elevated temperature (37°C) PMID:14981507; conditional, classical genetics, elevated temperature (37°C) PMID:17452317
- MRPL6: null, homozygous diploid, systematic mutation set, elevated temperature (37°C) PMID:18780730
- IRC15 (Irc15p): null, homozygous diploid, systematic mutation set, elevated temperature (37°C) PMID:18780730
- RPS0A: null, homozygous diploid, systematic mutation set, elevated temperature (37°C) PMID:18780730
- ZNF1: null, classical genetics, YPD PMID:11353088
- PIM1: null, homozygous diploid, systematic mutation set, elevated temperature (37°C) PMID:18780730; null, systematic mutation set, elevated temperature (37°C) PMID:19638689
- TUB2: conditional, classical genetics, permissive temperature (26°C), reduced temperature spectrum lethality that is rescued by benomyl PMID:2998923; conditional, classical genetics, elevated temperature (33°C) PMID:2998923; reduction of function, classical genetics, elevated temperature (37°C) PMID:30674462; 1 more
- HHT2: null, homozygous diploid, systematic mutation set, elevated temperature (37°C) PMID:18780730; conditional, classical genetics, elevated temperature (39°C), strain carries deletions of the HHT1 and HHT2 genes encoding identical proteins; mutant histone H3 i PMID:21685365; conditional, classical genetics, elevated temperature (37°C), experiments were done in an hht1 hhf1 null mutant background to reveal hht2 mutant phenotypes PMID:25711831
- RAD52: null, homozygous diploid, systematic mutation set, elevated temperature (37°C) PMID:18780730; null, systematic mutation set, elevated temperature (37°C) PMID:19638689
- BRE1: null, homozygous diploid, systematic mutation set, elevated temperature (37°C) PMID:18780730; null, systematic mutation set, elevated temperature (39°C), medium heat-sensitivity PMID:20398213
- FCF2: conditional, large-scale survey, elevated temperature (37°C), no growth PMID:18439903
- MUD2: null, homozygous diploid, systematic mutation set, elevated temperature (37°C) PMID:18780730
- RPS31: null, classical genetics, elevated temperature (37°C) PMID:32408794
- ELP3: null, classical genetics, elevated temperature (38°C) PMID:11296232; null, classical genetics, elevated temperature (39°C) PMID:15104597; null, classical genetics, elevated temperature (38°C) PMID:17018299; 4 more
- PET123: null, homozygous diploid, systematic mutation set, elevated temperature (37°C) PMID:18780730
- NTC20: null, homozygous diploid, systematic mutation set, elevated temperature (37°C) PMID:18780730
- MMS21: conditional, classical genetics, elevated temperature (37°C) PMID:17923688; conditional, classical genetics, elevated temperature (37°C), growth defect partially suppressed by RPL19A deletion PMID:27510371
- GPI1: null, classical genetics, elevated temperature (37°C) PMID:8910381
- TPI1: conditional, classical genetics, elevated temperature (39°C) PMID:16221686
- PCT1: conditional, classical genetics, elevated temperature (37°C) PMID:9770489
- COX14 (Cox14p): null, systematic mutation set, elevated temperature (39°C), weak heat-sensitivity; formation of smaller colonies than WT PMID:20398213
- OAF1: null, systematic mutation set, elevated temperature (39°C), weak heat-sensitivity; formation of smaller colonies than WT PMID:20398213
- PBA1 (Pba1p): null, homozygous diploid, systematic mutation set, elevated temperature (37°C) PMID:18780730
- TTI1: conditional, large-scale survey, elevated temperature (34°C), no growth PMID:18439903; conditional, classical genetics, elevated temperature (34°C) PMID:21552543
- MSL5: conditional, large-scale survey, elevated temperature (32°C), no growth PMID:18439903
- CDC16: conditional, classical genetics, elevated temperature (36°C) PMID:8620535; conditional, classical genetics, elevated temperature (36°C) PMID:17248617
- THS1 (threonine--tRNA ligase THS1): conditional, classical genetics, elevated temperature (37°C), severe growth defect under heat stress due to destabilization of ThrRS; suppressed by L264F in evolu PMID:37742077; conditional, classical genetics, elevated temperature (37°C), growth defect under heat stress due to destabilization of ThrRS; less severe than ths1-C268A PMID:37742077
- EST3: null, homozygous diploid, systematic mutation set, elevated temperature (37°C) PMID:18780730
- SMC3 (cohesin subunit SMC3): conditional, classical genetics, elevated temperature (37°C), osmoremedial cell lysis defect, prevented by the addition of 1M sorbitol or 1M NaCl PMID:33683362; conditional, classical genetics, elevated temperature (37°C) PMID:34897432
- MSL1 (U2 snRNP complex subunit MSL1): null, classical genetics, elevated temperature (37°C) PMID:9799242; null, homozygous diploid, systematic mutation set, elevated temperature (37°C) PMID:18780730
- GID11: null, homozygous diploid, systematic mutation set, elevated temperature (37°C) PMID:18780730
- VPH1: null, homozygous diploid, systematic mutation set, elevated temperature (37°C) PMID:18780730
- NOP12: null, homozygous diploid, systematic mutation set, elevated temperature (37°C) PMID:18780730
- SSA1: reduction of function, classical genetics, elevated temperature (37°C), mutation in substrate-binding domain PMID:21625512; reduction of function, classical genetics, elevated temperature (37°C) PMID:36269765; reduction of function, classical genetics, heat shock (37°C), unable to grow on solid media at 37˚C, suggestive of a defect in the heat shock response; suppressed PMID:41390490
- MUD1: null, systematic mutation set, elevated temperature (39°C), strong heat-sensitivity; absence of growth PMID:20398213
- TYE7: null, systematic mutation set, elevated temperature (39°C), strong heat-sensitivity; absence of growth PMID:20398213
- NGG1 (histone acetyltransferase NGG1): null, classical genetics, elevated temperature (37°C) PMID:8413201; null, homozygous diploid, systematic mutation set, elevated temperature (37°C) PMID:18780730
- CCR4: null, classical genetics, elevated temperature (38°C) PMID:12395202; null, classical genetics, elevated temperature (38°C) | sorbitol (1 M) PMID:12395202; null, homozygous diploid, systematic mutation set, elevated temperature (37°C) PMID:18780730; 2 more
- RTF1: null, classical genetics, elevated temperature (38°C) PMID:12395202; null, classical genetics, elevated temperature (38°C) | sorbitol (1 M) PMID:12395202; null, systematic mutation set, elevated temperature (39°C), strong heat-sensitivity; absence of growth PMID:20398213
- PMP1: null, homozygous diploid, systematic mutation set, elevated temperature (37°C) PMID:18780730
- SMC1 (cohesin subunit SMC1): conditional, classical genetics, elevated temperature (36°C), increased fraction of cells with a G2 DNA content containing an undivided or pinched DNA mass, short PMID:8276886; conditional, classical genetics, elevated temperature (37°C), osmoremedial cell lysis defect, prevented by the addition of 1M sorbitol or 1M NaCl PMID:33683362
- MRPL27: overexpression, systematic mutation set, elevated temperature (39°C), exacerbates toxicity PMID:27693355
- UTR5: null, heterozygous diploid, systematic mutation set, elevated temperature (37°C) PMID:18780730
- SEC22 (SNAP receptor SEC22): conditional, classical genetics, elevated temperature (37°C) PMID:2694679; null, homozygous diploid, systematic mutation set, elevated temperature (37°C) PMID:18780730; null, systematic mutation set, elevated temperature (39°C), medium heat-sensitivity PMID:20398213
- SNU71: conditional, large-scale survey, elevated temperature (37°C), no growth PMID:18439903
- MDM38: null, homozygous diploid, systematic mutation set, elevated temperature (37°C) PMID:18780730
- VTI1: overexpression, systematic mutation set, elevated temperature (39°C), exacerbates toxicity PMID:27693355
- SLD3: conditional, large-scale survey, elevated temperature (37°C), no growth PMID:18439903
- MUS81: null, homozygous diploid, systematic mutation set, elevated temperature (37°C) PMID:18780730
- IKI3: null, classical genetics, elevated temperature (38°C) PMID:11296232; null, homozygous diploid, systematic mutation set, elevated temperature (37°C) PMID:18780730
- YAR066W: overexpression, systematic mutation set, elevated temperature (39°C), exacerbates toxicity PMID:27693355
- RGR1: null, classical genetics, elevated temperature (37°C) PMID:19732343
- CFT2 (cleavage polyadenylation factor subunit CFT2): conditional, large-scale survey, elevated temperature (37°C), no growth PMID:18439903
- MOT2: null, homozygous diploid, systematic mutation set, elevated temperature (37°C) PMID:18780730
- RRN5: conditional, classical genetics, elevated temperature (36°C) PMID:1871118; conditional, large-scale survey, elevated temperature (37°C), no growth PMID:18439903
- YPT1: conditional, classical genetics, elevated temperature (37°C) PMID:18568365; conditional, classical genetics, restrictive temperature (45°C) PMID:30609659
- SHP1: null, homozygous diploid, systematic mutation set, elevated temperature (37°C) PMID:18780730; null, systematic mutation set, elevated temperature (39°C), strong heat-sensitivity; absence of growth PMID:20398213; null, classical genetics, elevated temperature (37°C) PMID:23418575
